RNase H
Homo sapiens, Enrichr library Pfam Domains 2019

Set type: genes whose proteins contain a domain or belong to a family
Resource: https://pfam.xfam.org/

Genes (10):
- ERVK-10 (endogenous retrovirus group K member 10)
- ERVK-11 (endogenous retrovirus group K member 11)
- ERVK-18 (endogenous retrovirus group K member 18)
- ERVK-19 (endogenous retrovirus group K member 19, envelope)
- ERVK-25 (endogenous retrovirus group K member 25)
- ERVK-6 (endogenous retrovirus group K member 6, envelope)
- ERVK-7 (endogenous retrovirus group K member 7)
- ERVK-8 (endogenous retrovirus group K member 8, envelope)
- HERVK_113
- RNASEH1 (ribonuclease H1)
